Disease: Tay-Sachs disease
Species: Homo sapiens
Database: Alliance of Genome Resources disease annotations
Description: A GM2 gangliosidosis that is characterized onset in infancy of developmental retardation, followed by paralysis, dementia and blindness, with death in the second or third year of life and has material basis in homozygous or compound heterozygous mutation in the alpha subunit of the hexosaminidase A gene (HEXA) on chromosome 15q23.
Identifier: DOID:3320
Synonyms: amaurotic familial idiocy; B variant GM2 gangliosidosis; deficiency disease hexosaminidase A; Gangliosidosis G(M2), Type I; Gangliosidosis, GM2, type I (B variant); GM2-GANGLIOSIDE ACCUMULATION
Parent terms: is a GM2 gangliosidosis
Child terms with annotated genes: GM2 gangliosidosis, AB variant (1)
Evidence codes: IAGP association of genotype and phenotype; IEA electronic annotation

Associated genes (1):
- HEXA (hexosaminidase subunit alpha): implicated via orthology, IEA based on Hexa (Mmu) | implicated, IAGP

Further genes annotated to more specific terms (1):
GM2A
